Disease: Esophageal carcinoma
Species: Homo sapiens
Database: DisGeNET, all sources
UMLS: C0152018
Class: Neoplastic Process

Score 0.3 or more (7):
- TGFBR2 (transforming growth factor beta receptor 2)
- DCC (DCC netrin 1 receptor)
- EGFR (epidermal growth factor receptor)
- WWOX (WW domain containing oxidoreductase)
- RNF6 (ring finger protein 6)
- CRNN (cornulin)
- LZTS1 (leucine zipper tumor suppressor 1)

Score 0.1 to 0.3 (59):
- CDKN2A (cyclin dependent kinase inhibitor 2A)
- CTNNB1 (catenin beta 1)
- ERBB2 (erb-b2 receptor tyrosine kinase 2)
- PIK3CA (phosphatidylinositol-4,5-bisphosphate 3-kinase catalytic subunit alpha)
- TP53 (tumor protein p53)
- KRAS (KRas proto-oncogene, GTPase)
- APC (APC regulator of Wnt signaling pathway)
- MYC (MYC proto-oncogene, bHLH transcription factor)
- RHBDF2 (rhomboid 5 homolog 2)
- HRAS (HRas proto-oncogene, GTPase)
- SMAD4 (SMAD family member 4)
- FBXW7 (F-box and WD repeat domain containing 7)
- FGFR2 (fibroblast growth factor receptor 2)
- STAT1 (signal transducer and activator of transcription 1)
- CASC11 (cancer susceptibility 11)
- ADH1B (alcohol dehydrogenase 1B (class I), beta polypeptide)
- AKT1 (AKT serine/threonine kinase 1)
- ALDH2 (aldehyde dehydrogenase 2 family member)
- RHOA (ras homolog family member A)
- CCND1 (cyclin D1)
- BCL2 (BCL2 apoptosis regulator)
- CALR (calreticulin)
- CRP (C-reactive protein)
- CYP1A1 (cytochrome P450 family 1 subfamily A member 1)
- CYP2E1 (cytochrome P450 family 2 subfamily E member 1)
- EGF (epidermal growth factor)
- EP300 (EP300 lysine acetyltransferase)
- ERCC1 (ERCC excision repair 1, endonuclease non-catalytic subunit)
- GSTM1 (glutathione S-transferase mu 1)
- GSTP1 (glutathione S-transferase pi 1)
- GSTT1 (glutathione S-transferase theta 1)
- HIF1A (hypoxia inducible factor 1 subunit alpha)
- IGF1 (insulin like growth factor 1)
- IL6 (interleukin 6)
- MDM2 (MDM2 proto-oncogene)
- MGMT (O-6-methylguanine-DNA methyltransferase)
- MMP2 (matrix metallopeptidase 2)
- MSR1 (macrophage scavenger receptor 1)
- MTHFR (methylenetetrahydrofolate reductase)
- PIK3CB (phosphatidylinositol-4,5-bisphosphate 3-kinase catalytic subunit beta)
- PIK3CD (phosphatidylinositol-4,5-bisphosphate 3-kinase catalytic subunit delta)
- PIK3CG (phosphatidylinositol-4,5-bisphosphate 3-kinase catalytic subunit gamma)
- MAPK1 (mitogen-activated protein kinase 1)
- PTEN (phosphatase and tensin homolog)
- PTGS2 (prostaglandin-endoperoxide synthase 2)
- STAT3 (signal transducer and activator of transcription 3)
- TNF (tumor necrosis factor)
- VEGFA (vascular endothelial growth factor A)
- DLEC1 (DLEC1 cilia and flagella associated protein)
- SMUG1 (single-strand-selective monofunctional uracil-DNA glycosylase 1)
- CD274 (CD274 molecule)
- ASCC1 (activating signal cointegrator 1 complex subunit 1)
- PLCE1 (phospholipase C epsilon 1)
- SPINK7 (serine peptidase inhibitor Kazal type 7)
- CTHRC1 (collagen triple helix repeat containing 1)
- MIR203A (microRNA 203a)
- MIR21 (microRNA 21)
- EGFR-AS1 (EGFR antisense RNA 1)
- H3P10 (H3 histone pseudogene 10)

Score below 0.1, mostly text-mined (1221):
BMI1, CALCR, CEACAM5, NQO1, EPHB2, FHIT, SLC6A8, CXCR4, MIR145, EPHX1, MT-CO2, PPARG, TGFB1, VEGFC, COMMD3-BMI1, EGR1, GLI1, MMP7, ABCB1, TERT, XRCC1, AKR1A1, HPGDS, MIR375, CCK,
CDKN1A, FGF2, IGF2, IL10, MET, PCNA, RAD51, SLC12A9, PRM3, ECRG4, UCA1, MTCO2P12, XIAP, AR, BSG, RUNX3, CDH1, CDKN1B, CDKN2B, DNMT1, DPYD, EZH2, IGFBP3, IL18, EPCAM,
OGG1, RARB, S100A4, TP73, TWIST1, YAP1, HPSE, CKAP4, RASSF1, PDCD4, TMPRSS11A, MIR34A, MIR93, NAT2, ADH1C, ALDH1A1, BRCA2, CST3, E2F1, CTTN, ERCC2, FGF4, IFNG, IL1B, IL1RN,
CXCL8, LGALS3, MAL, MMP9, MMP14, MUC1, PRDX1, PDPK1, POLB, STK11, TGFA, TLR4, BHLHE40, TP63, DELEC1, ARHGAP24, SLC52A3, SLCO6A1, IL27, GSTK1, MALAT1, MIR143, ALB, ANXA1, FAS,
FASLG, AVP, BCL2L1, CASP3, CDC25B, CDK2, CDK4, CTAG1B, CYP2A6, EIF4E, MTOR, GNAS, GRB7, GSTM2, HLA-A, HMGB1, FOXA1, IGF1R, IDO1, KDR, KRT16, LOXL2, MLH1, MMP1, PDK1,
PIN1, PLCL1, PLK1, PRKAA1, MAPK3, PROX1, PSMB8, RARA, RPA1, RPE65, SOX2, SOX4, AURKA, PRDX2, TERC, UVRAG, VDR, EZR, TNFSF10, BCL10, MTA1, ABCG2, MAGED1, NDRG1, SIRT1,
PADI4, IL17D, ZNF654, MYDGF, ANKRD36B, SOX17, ORAI1, ATAD1, BAGE4, CTAG1A, LINC01194, MIR10B, MIR139, MIR141, MIR144, MIR155, MIR214, MIR451A, FALEC, CASC9, ABO, ANGPT1, ANXA2, BAG1, BRCA1,
BUB1B, CASP8, CASP10, CAV1, RUNX2, CCNB1, CD34, CD38, CDC34, CDK6, CDKN3, CEACAM3, CEACAM7, CKS1B, CRYZ, MAPK14, CSF2, CTSL, CYLD, DNMT3B, EIF4EBP1, ENG, ERBB3, ERBB4, EYA4,
F2R, F2RL1, FGF3, FGF13, FLNB, FOS, FOSB, FUS, GJB2, GML, CXCL1, GSN, GSTM3, H2AX, HDAC1, HGF, UBE2K, HSPB1, HSPB2, HSP90AA1, IL1A, IL2, IL5, CXCR2, IL12B,
IL17A, CXCL10, IRF2, JAK2, JUN, JUNB, JUND, STMN1, MAGEA3, MMP13, ABCC1, MSH2, MUC4, MXI1, NQO2, NRDC, ODC1, PEBP1, PAWR, PKM, POLR2E, POU5F1, PRKAA2, PRKAB1, PRKCA,
PRKCI, LGMN, PSG2, PTK7, PVT1, RBBP6, RNF2, ABCE1, RPS6KB1, SAI1, SATB1, SERPINB4, CXCL12, SKIL, SKP2, FSCN1, SOD2, SOX9, SPP1, SRC, ZEB1, TGM3, TIMP1, TIMP2, TNFAIP3,
TP53BP1, TRAF6, TTK, TYMS, UNG, WNT1, XK, XRCC3, XRCC4, TFPI2, TUSC3, HMGA2, SLC7A5, AXIN2, RECK, USO1, TNFRSF10B, CCN4, PROM1, KAT2B, NR1I2, HSPB3, F2RL3, KLF4, CHD1L,
CLOCK, MDC1, EIF4A3, IST1, ZEB2, CHAF1A, TSPAN1, PSMD14, TUBB3, NXF1, CIB1, MRPL28, SUB1, RAB40B, RIPK3, NLRP1, DKK1, TPX2, TBC1D9, SEC14L2, SNHG1, SLC39A6, LATS2, UBE2S, NXT1,
POLR1H, CTAG2, GEMIN4, SLC22A17, UGT1A1, FEV, LY6K, MEG3, FERMT1, TENM3, DIABLO, GFOD3P, INTS2, GAS5, BHLHE41, ZC3H12A, PDCD1LG2, CLPTM1L, AFAP1-AS1, HAVCR2, NKD2, FOXQ1, CKS1BP7, IL23R, PAQR3,
DACT2, SLC39A5, PWAR4, MIRLET7C, MIRLET7G, MIR100, MIR107, MIR146A, MIR148A, MIR183, MIR199A1, MIR199A2, MIR200C, MIR27A, MIR296, MIR29C, MIR301A, MIR377, MIR193B, MIR483, POU5F1P3, POU5F1P4, SNORD116@, MIR576, MIR655,
HOTAIR, GAEC1, CD24, ADAMTS9-AS2, CCAT2, H3P9, ABCA4, ABL1, ACTA2, ACTB, ACVR1, ACVR2B, ACYP2, ADAR, ADH4, PARP1, CRISP1, AGER, AKT2, ALCAM, ALOX15, ALOX15B, ANXA7, APEX1, BIRC5,
AQP4, ARG1, BMAL1, ARSA, ZFHX3, ATM, RERE, ATP6V0C, AXL, BAGE, BAX, BMP4, BMP6, BNIP3, PTTG1IP, CA9, CASP1, CAV2, RUNX1, CCNG2, CD3E, CD80, CD59, CD63, CD69,
CDC20, CDC25A, CDC42, CDH3, CDH13, CDKN1C, CDX2, CEBPB, CFTR, CHRNA3, CKS2, CCR5, LTB4R, ABCC2, CNR1, CNTN1, COL6A3, COL11A2, KLF6, CLDN4, CREB1, CREBBP, CRK, CRMP1, CSF3,
CSTA, CSTB, CTBP2, CCN2, CTNNA2, CTSB, CXADR, CYP1B1, CYP2C9, CYP24A1, DAB2, DACH1, DAP, DAPK1, DCN, ACE, GADD45A, DDIT3, DDX5, DFFA, TIMM8A, DHCR24, DPP4, ATN1, DSC2,
DSG1, DSG3, TYMP, EEF1D, EEF1G, EFNB2, EPHA2, ELANE, ELK1, EMP1, EMP3, STOM, EPHA3, EPHB4, ERCC3, ERCC4, ERCC5, ESR1, ETS1, ETV1, EVPL, F3, FAP, FASN, FEN1,
FGF7, FGF12, FGFR1, FGFR3, FGFR4, FOXF1, FOXC1, FOXC2, FOXM1, FOXO1, FLT1, FLT4, FPR1, FZD2, G6PD, XRCC6, GAS6, GATA3, GCH1, GJA1, GLI2, GNA12, SFN, GPR39, GRN,
NR3C1, CXCL2, GRP, GSK3B, GSR, HDGF, HLA-B, HLA-DOA, HLA-DQA1, HLA-DRB1, HLA-G, HMOX1, FOXA2, FOXA3, HNRNPD, HOXA1, HOXA9, HOXA13, HOXD13, HP, HPGD, HSPG2, ICAM1, ICAM2, ICAM3,
IFI27, IFNB1, IFNGR1, IGFBP1, IGFBP5, CCN1, IL3, IL7R, IL9, IL11, IL12A, IL12RB1, IL13, IL15, IL15RA, ING1, INHA, INPP4A, PDX1, ITGA6, ITGB1, IVL, JAK1, KRT1, KRT7,
KRT10, KRT19, LCN2, LGALS9, LLGL2, LLGL1, LMX1B, LOX, TM4SF1, MAD2L1, SMAD5, SMAD7, MAGEA4, MAGEA6, MAN2C1, MCM5, MCM7, MDK, MFGE8, MKI67, MAP3K11, MMP3, MMP10, MPO, MSH3,
MSI1, MST1, MT1E, MT2A, MT3, MT-CYB, MTHFD1, MT-ND4, MT-ND5, MTTP, MTR, TRIM37, MYD88, GADD45B, NF2, NFE2L2, NGF, NOTCH1, NPAS2, SLC67A1, PAEP, PAH, SERPINE1, PAX2, PBX1,
PCYT1A, PDCD1, PDE4A, PDGFRB, PDHA1, PECAM1, CDK14, PGD, PGF, PIM1, PLA2G2A, PLAU, PLG, PRRX1, PON3, POR, POU2F1, POU5F1B, PPL, PRKCB, MAPK7, MAPK8, MAP2K1, MAP2K3, MAP2K6,
MAP2K7, EIF2AK2, RELN, HTRA1, KLK10, PSMB9, PSMD4, PSMD9, PSMD10, PTCH1, PTK2, PTPN6, PURA, PXN, RAC1, RAC3, RAD9A, RAD23B, RAF1, RAP1A, RARRES2, RB1, RBL2, RBM3, RBM4,
RBP2, OPN1LW, REG1A, RELA, RELB, RIT1, RMRP, RPL15, RPL17, RPL34, RPN2, RRAD, RRBP1, RXRA, S100A2, S100A9, SAFB, SALL2, TSPAN31, SAT1, SERPINB3, CCL1, CCL2, CCL11, CCL15,
CCL18, CCL20, CCL21, CXCL11, SEL1L, SHMT2, SIX1, SIX3, SLC1A5, SLC3A2, SLC11A1, SLC22A1, SNAI2, SMARCA2, SMARCA4, SIGLEC1, SNAI1, SNCA, SNCG, SOAT1, SPRR3, SSR1, SSX2, STC1, SULT1A1,
SYT1, TAC1, TAGLN, MAP3K7, TAP1, TAP2, TBX5, TCF4, TCF7L2, TCF21, TRBV20OR9-2, TDO2, TERF1, TFF1, TFF2, TFF3, TGFBI, TGFBR1, THRB, THY1, TLE2, TSPAN7, TM7SF2, TMPO, TMSB4X,
TOP1, TPM1, TPM2, TRH, TRPC6, TSC1, UBE2D3, UBE2E2, UCP1, SLC35A2, UGT1A, UGT2B4, UMOD, UMPS, USP4, NR1H2, VCP, VHL, VIM, VRK1, WNT10B, WRN, XIST, XPC, XRCC5,
YES1, YES1P1, YY1, PCGF2, ZBTB17, ZNF208, PRDM2, DNALI1, IL1R2, MANF, USP7, ST8SIA4, AIMP2, ST7, ADAM12, MIA, NRIP1, TAM, AXIN1, BAP1, FZD7, LTBP4, CUL4A, CUL2, PPM1D,
HAT1, DEGS1, CASK, STC2, AKR1C3, BECN1, PEA15, URI1, RIPK1, TNFRSF14, TNFRSF6B, TNFRSF11A, SCEL, BANF1, NRP1, CCN5, HDAC3, PER2, SPHK1, LIMD1, MAP3K14, CCRL2, ARTN, GPRC5A, PIAS2,
CLDN2, CCNE2, TMSB10, DCLK1, NOLC1, PTTG1, IL32, NOG, UBE2L6, MAPKAPK2, GRAP2, GSTO1, MAP4K4, GOSR1, BAG3, AKAP12, ISG15, HDAC9, HDAC4, PCLAF, RASSF2, MAML1, CUL7, SPATA2, FARP2,
RBX1, SCO2, HDAC6, PDCD6, FRAT1, PARP2, DNAJB6, ABCB6, DNM1L, TRAP1, BCAP31, ARFRP1, G3BP1, EBI3, GDF11, TRIB1, MSLN, AKAP8, BCAS2, APC2, PAK4, TNIP1, DLC1, RACK1, RAPGEF3,
PRMT5, ZNRD2, ARL6IP5, HTATIP2, AHSA1, TXNIP, PDPN, POSTN, CELF1, DCTN6, NES, HSPH1, JTB, GADD45G, FASTK, BTG3, MLLT11, FERMT2, KCNQ1OT1, SPINK5, IL24, CNMD, CD160, FSTL1, WIF1,
CHEK2, POLI, TUSC2, OIP5, RRAS2, PUF60, VASH1, ZHX2, SBNO2, MMRN1, RAB3GAP1, KDM1A, SMG1, PEG10, MPRIP, FBXW11, KCNH4, SLC44A1, ANGPTL2, PLA2G15, PRDX5, RNF19A, MTHFD1L, POLDIP2, ZBTB20,
RGS22, PHGDH, NKX2-8, GNL3, PABPC1, MLH3, LAMP3, EIF2AK1, IL37, SETD2, RACGAP1, HOOK2, PSAT1, STOML2, ZFTRAF1, F11R, FOXP3, TMED5, DERL2, TMED7, NDUFA13, LINC00328, LEF1, ACP6, IGF2-AS,
NT5C3A, GOLM1, TLR7, DACT1, CHST15, ZMYND10, UBR5, SIRT6, TMEM8B, SPA17, FAM3B, TLR9, NANS, KRT20, CCHCR1, CRCT1, ING3, DLL4, UGT1A8, FBXL19, MARCHF5, OTUD4, XAF1, FBLIM1, TRIM44,
RNF111, SYTL2, PINX1, TUG1, MARCHF1, SLC52A1, ANO1, SBNO1, NAT10, QRSL1, CHDH, LAPTM4B, TMEM176A, ZNF331, SAGE1, SOX6, OTUB1, MFN1, ENAH, CHFR, PAG1, ZNF395, THSD1, ACSS2, ERBIN,
STK31, LRRC8A, TMPRSS4, BDH2, C1GALT1, ADAMTS9, ACKR3, AKR1B10, PCBP4, CYSLTR2, SLC44A2, DANCR, CBX8, S100A14, NDRG2, TENM2, MIB1, PCDH10, KLHL1, USP28, NHSL3, SUGP1, SINHCAF, ZNF667, GOLPH3,
GORASP1, CDCP1, MARCKSL1, RSRC2, WNK1, GATM, TRPM8, FSD1, SLC52A2, TIPE2, FAT4, NEIL1, VTCN1, LIN28A, FBXO31, NANOG, WLS, GRHL2, NAA25, WNT10A, MAGED4B, NECTIN4, CRISPLD2, USP26, FSD1L,
SARNP, ACCS, CCDC54, RIOX2, SNHG7, BAGE3, TSLP, ABCC10, TSPAN18, WDR20, MTDH, SCGB3A1, NAF1, PRRT2, FBXO32, KLF17, OSR1, KCNH8, DOCK11, CTCFL, LINC00261, OR2AG1, PWAR1, DACT3, PDIK1L,
GPBAR1, LRATD2, ADAMTS16, ZEB1-AS1, MARCHF8, JMJD1C, FOXK1, CASC2, CT47A11, IS1, NEAT1, ZFP82, RPL34-DT, FFAR4, ABCB5, VSIG1, MACC1, SOX2-OT, TICAM2, LINC-PINT, CSAG3, LIAT1, VLDLR-AS1, POTEG, MIRLET7I,
MIR106A, MIR122, MIR126, MIR127, MIR129-2, MIR140, MIR150, MIR152, MIR16-2, MIR18A, MIR186, MIR187, MIR192, MIR193A, MIR195, MIR196A2, MIR197, MIR198, MIR20A, MIR200A, MIR204, MIR205, MIR206, MIR210, MIR212,
MIR219A1, MIR221, MIR223, MIR224, MIR24-1, MIR302A, MIR30A, MIR30B, MIR30E, MIR31, MIR34B, MIR96, MIR98, MIR17HG, XRCC6P5, MIR133B, MIR302B, MIR326, MIR335, MIR338, MIR339, MIR340, MIR372, MIR373, MIR374A,
MIR361, MIR382, MIR423, DUXAP8, DUXAP10, MIR429, MIR363, MIR20B, MIR433, MIR491, MIR146B, MIR202, MIR494, MIR498, MIR499A, MIR502, MIR503, MIR506, MIR486-1, MIR487A, RASSF10, CT47A7, MIR539, MIR542, MIR552,
MIR556, MIR574, MIR593, MIR599, MIR601, MIR625, SSX2B, CT47A10, CT47A9, CT47A8, CT47A6, CT47A5, CT47A4, CT47A3, CT47A2, CT47A1, MAGED4, HULC, NBAT1, TDRG1, MIR873, MIR543, ZNF667-AS1, SYCE1L, TRAP,
MIR1207, MIR1294, LINC00184, TMED7-TICAM2, MIR4286, PANTR1, LINC01234, DDX11-AS1, CCAT1, CT47A12, RPL17-C18orf32, MIR550A3, DNM3OS, LINC-ROR, LINC01617, SEMA3B-AS1, CSAG2, CERNA3, TPM1-AS, H3P23, H3P24
